Organism: Gallus gallus
Source: Gene Ontology annotations
Aspect: molecular function
Evidence codes: IEA electronic annotation

Genes annotated directly (1):
- ABAT (4-aminobutyrate aminotransferase): enables, IEA

GO term: (S)-3-amino-2-methylpropionate:2-oxoglutarate transaminase activity
Catalysis of the reaction: (S)-3-amino-2-methylpropanoate + 2-oxoglutarate = 2-methyl-3-oxopropanoate + L-glutamate.
Identifier: GO:0047298
Synonyms: (S)-3-amino-2-methylpropionate aminotransferase activity; (S)-3-amino-2-methylpropionate transaminase activity
Parent terms: is a transaminase activity
